negative regulation of transcription DNA-templated
Homo sapiens, miEAA, miRPathDB GO Biological process mature

microRNAs (209):
hsa-miR-590-5p, hsa-miR-605-3p, hsa-miR-130a-3p, hsa-miR-222-3p, hsa-miR-198, hsa-miR-369-5p, hsa-miR-663a, hsa-miR-5682, hsa-miR-200a-5p, hsa-miR-183-5p, hsa-let-7f-1-3p, hsa-miR-92a-1-5p, hsa-miR-423-5p, hsa-miR-4295, hsa-miR-19a-3p, hsa-miR-524-5p, hsa-miR-548d-3p, hsa-miR-491-5p, hsa-miR-4664-5p, hsa-miR-33a-5p, hsa-miR-4423-3p, hsa-miR-21-5p, hsa-miR-3973, hsa-let-7b-3p, hsa-miR-203a-3p,
hsa-miR-4651, hsa-miR-15b-5p, hsa-miR-1181, hsa-miR-130b-3p, hsa-miR-6766-5p, hsa-miR-548aj-3p, hsa-miR-33b-5p, hsa-miR-7844-5p, hsa-miR-548bb-3p, hsa-let-7c-3p, hsa-miR-25-3p, hsa-miR-6512-5p, hsa-miR-340-5p, hsa-miR-125a-5p, hsa-miR-488-5p, hsa-miR-140-5p, hsa-miR-450b-5p, hsa-miR-20b-5p, hsa-miR-3148, hsa-miR-548t-3p, hsa-miR-454-3p, hsa-miR-519a-3p, hsa-miR-548h-3p, hsa-miR-191-5p, hsa-miR-3150a-3p,
hsa-miR-557, hsa-miR-15a-5p, hsa-miR-6820-5p, hsa-miR-16-5p, hsa-miR-429, hsa-miR-145-5p, hsa-miR-148a-3p, hsa-miR-548ac, hsa-miR-608, hsa-miR-146a-5p, hsa-miR-675-5p, hsa-miR-185-5p, hsa-miR-548at-3p, hsa-miR-34a-3p, hsa-miR-195-5p, hsa-miR-98-3p, hsa-miR-135a-5p, hsa-miR-212-3p, hsa-miR-26a-5p, hsa-miR-6885-5p, hsa-miR-106b-5p, hsa-miR-196b-5p, hsa-miR-4756-5p, hsa-miR-93-5p, hsa-miR-656-3p,
hsa-miR-618, hsa-miR-27a-3p, hsa-miR-34a-5p, hsa-miR-452-5p, hsa-miR-186-5p, hsa-miR-339-3p, hsa-miR-219a-5p, hsa-miR-448, hsa-miR-6872-5p, hsa-miR-877-5p, hsa-miR-548am-3p, hsa-miR-1179, hsa-miR-3177-3p, hsa-miR-629-5p, hsa-miR-494-3p, hsa-miR-103a-3p, hsa-miR-301a-3p, hsa-miR-3692-3p, hsa-miR-19b-3p, hsa-miR-548x-3p, hsa-miR-29c-3p, hsa-miR-708-5p, hsa-miR-17-5p, hsa-miR-200c-3p, hsa-miR-935,
hsa-miR-155-5p, hsa-miR-181b-5p, hsa-miR-4666a-3p, hsa-miR-218-5p, hsa-miR-548z, hsa-miR-10b-5p, hsa-miR-31-5p, hsa-miR-505-5p, hsa-miR-3666, hsa-miR-324-3p, hsa-miR-548j-3p, hsa-miR-16-1-3p, hsa-miR-22-3p, hsa-miR-101-3p, hsa-miR-342-5p, hsa-miR-497-5p, hsa-miR-4325, hsa-miR-2110, hsa-miR-181c-5p, hsa-miR-9-3p, hsa-miR-152-3p, hsa-miR-1343-5p, hsa-miR-149-5p, hsa-miR-320b, hsa-miR-23a-3p,
hsa-miR-376c-3p, hsa-miR-190a-3p, hsa-let-7a-3p, hsa-miR-495-3p, hsa-miR-125b-5p, hsa-miR-30b-5p, hsa-miR-582-5p, hsa-miR-615-3p, hsa-miR-214-3p, hsa-miR-449a, hsa-miR-215-5p, hsa-miR-548ay-3p, hsa-miR-3175, hsa-miR-486-3p, hsa-miR-5572, hsa-miR-223-3p, hsa-miR-182-5p, hsa-miR-27b-3p, hsa-miR-378a-3p, hsa-miR-29a-3p, hsa-miR-664a-3p, hsa-miR-2277-5p, hsa-miR-5701, hsa-miR-30a-3p, hsa-miR-301b-3p,
hsa-miR-135b-5p, hsa-miR-3680-3p, hsa-miR-23b-3p, hsa-miR-200a-3p, hsa-miR-548aa, hsa-miR-296-3p, hsa-miR-6825-5p, hsa-miR-519c-3p, hsa-miR-507, hsa-miR-34c-5p, hsa-miR-6716-3p, hsa-miR-141-3p, hsa-miR-18a-5p, hsa-miR-92a-3p, hsa-miR-381-3p, hsa-miR-519b-3p, hsa-miR-6814-3p, hsa-miR-410-3p, hsa-miR-193b-3p, hsa-miR-4260, hsa-miR-205-5p, hsa-miR-548aq-3p, hsa-miR-424-5p, hsa-miR-939-5p, hsa-miR-29b-3p,
hsa-miR-548ah-3p, hsa-miR-4671-5p, hsa-miR-106a-5p, hsa-miR-221-3p, hsa-miR-144-5p, hsa-miR-181d-5p, hsa-miR-9-5p, hsa-miR-92a-2-5p, hsa-miR-144-3p, hsa-miR-1207-5p, hsa-miR-210-3p, hsa-miR-200b-3p, hsa-miR-744-5p, hsa-miR-6126, hsa-miR-548ap-3p, hsa-miR-138-5p, hsa-let-7f-2-3p, hsa-miR-181a-5p, hsa-miR-20a-5p, hsa-miR-100-5p, hsa-miR-153-3p, hsa-let-7g-3p, hsa-miR-107, hsa-miR-6763-5p, hsa-miR-6756-5p,
hsa-miR-450a-2-3p, hsa-miR-493-3p, hsa-miR-300, hsa-miR-128-1-5p, hsa-miR-204-5p, hsa-miR-34b-5p, hsa-miR-30c-5p, hsa-miR-184, hsa-miR-548ae-3p
